cellular response to oxidised low-density lipoprotein particle stimulus (GO:0140052)
Mus musculus, miEAA, GO Annotations indirect mature

microRNAs (38):
mmu-miR-124-3p, mmu-miR-466c-3p, mmu-miR-201-5p, mmu-let-7e-5p, mmu-miR-34a-5p, mmu-miR-155-5p, mmu-miR-214-3p, mmu-miR-150-5p, mmu-miR-466o-3p, mmu-miR-29b-1-5p, mmu-miR-466p-3p, mmu-miR-362-3p, mmu-miR-182-5p, mmu-let-7b-5p, mmu-miR-425-5p, mmu-miR-489-3p, mmu-miR-466q, mmu-miR-5627-5p, mmu-miR-7017-5p, mmu-miR-466b-3p, mmu-miR-467f, mmu-miR-709, mmu-miR-29a-3p, mmu-miR-199a-3p, mmu-miR-1b-5p,
mmu-miR-466f-3p, mmu-miR-329-3p, mmu-miR-466m-3p, mmu-miR-27a-3p, mmu-miR-5098, mmu-miR-101a-3p, mmu-miR-3097-5p, mmu-miR-669c-3p, mmu-miR-149-5p, mmu-miR-31-5p, mmu-miR-342-5p, mmu-miR-203-3p, mmu-miR-331-5p
